Gene set: Regulation of PLK1 Activity at G2/M Transition
Species: Homo sapiens
Database: Harmonizome dataset Reactome Pathways 2024
Link: https://reactome.org/PathwayBrowser/#/R-HSA-2565942
Set type: pathway
Association: protein-pathway associations from curated pathways
Measurement: association by literature curation

Genes (87):
- DYNC1H1 (dynein cytoplasmic 1 heavy chain 1)
- CEP70 (centrosomal protein 70)
- CLASP1 (cytoplasmic linker associated protein 1)
- YWHAE (tyrosine 3-monooxygenase/tryptophan 5-monooxygenase activation protein epsilon)
- BTRC (beta-transducin repeat containing E3 ubiquitin protein ligase)
- CEP41 (centrosomal protein 41)
- HAUS3 (HAUS augmin like complex subunit 3)
- CEP72 (centrosomal protein 72)
- ACTR1A (actin related protein 1A)
- NDE1 (nudE neurodevelopment protein 1)
- CEP63 (centrosomal protein 63)
- HAUS2 (HAUS augmin like complex subunit 2)
- CSNK1D (casein kinase 1 delta)
- OFD1 (OFD1 centriole and centriolar satellite protein)
- DCTN1 (dynactin subunit 1)
- BORA (BORA aurora kinase A activator)
- TUBB (tubulin beta class I)
- DYNLL1 (dynein light chain LC8-type 1)
- YWHAG (tyrosine 3-monooxygenase/tryptophan 5-monooxygenase activation protein gamma)
- CUL1 (cullin 1)
- TUBG1 (tubulin gamma 1)
- HAUS7 (HAUS augmin like complex subunit 7)
- SSNA1 (SS nuclear autoantigen 1)
- OPTN (optineurin)
- CEP135 (centrosomal protein 135)
- CEP290 (centrosomal protein 290)
- UBC (ubiquitin C)
- RAB8A (RAB8A, member RAS oncogene family)
- RPS27A (ribosomal protein S27a)
- CDK1 (cyclin dependent kinase 1)
- AJUBA (ajuba LIM protein)
- CEP152 (centrosomal protein 152)
- CCNB1 (cyclin B1)
- HAUS8 (HAUS augmin like complex subunit 8)
- AURKA (aurora kinase A)
- PPP1R12B (protein phosphatase 1 regulatory subunit 12B)
- CKAP5 (cytoskeleton associated protein 5)
- ALMS1 (ALMS1 centrosome and basal body associated protein)
- SFI1 (SFI1 centrin binding protein)
- CEP43 (centrosomal protein 43)
- DCTN3 (dynactin subunit 3)
- PLK4 (polo like kinase 4)
- CCP110 (centriolar coiled-coil protein 110)
- CEP78 (centrosomal protein 78)
- HAUS4 (HAUS augmin like complex subunit 4)
- PLK1 (polo like kinase 1)
- FBXW11 (F-box and WD repeat domain containing 11)
- DCTN2 (dynactin subunit 2)
- AKAP9 (A-kinase anchoring protein 9)
- DYNC1I2 (dynein cytoplasmic 1 intermediate chain 2)
- HAUS1 (HAUS augmin like complex subunit 1)
- TUBA4A (tubulin alpha 4a)
- HAUS6 (HAUS augmin like complex subunit 6)
- CEP164 (centrosomal protein 164)
- HSP90AA1 (heat shock protein 90 alpha family class A member 1)
- PRKAR2B (protein kinase cAMP-dependent type II regulatory subunit beta)
- PAFAH1B1 (platelet activating factor acetylhydrolase 1b regulatory subunit 1)
- NINL (ninein like)
- CEP250 (centrosomal protein 250)
- CETN2 (centrin 2)
- PCNT (pericentrin)
- UBA52 (ubiquitin A-52 residue ribosomal protein fusion product 1)
- PRKACA (protein kinase cAMP-activated catalytic subunit alpha)
- SKP1 (S-phase kinase associated protein 1)
- HAUS5 (HAUS augmin like complex subunit 5)
- PPP1CB (protein phosphatase 1 catalytic subunit beta)
- CEP131 (centrosomal protein 131)
- TUBA1A (tubulin alpha 1a)
- CSNK1E (casein kinase 1 epsilon)
- PPP2R1A (protein phosphatase 2 scaffold subunit Aalpha)
- CCNB2 (cyclin B2)
- TUBB4A (tubulin beta 4A class IVa)
- MAPRE1 (microtubule associated protein RP/EB family member 1)
- TUBB4B (tubulin beta 4B class IVb)
- UBB (ubiquitin B)
- NEDD1 (NEDD1 gamma-tubulin ring complex targeting factor)
- CEP192 (centrosomal protein 192)
- CNTRL (centriolin)
- SDCCAG8 (SHH signaling and ciliogenesis regulator SDCCAG8)
- PPP1R12A (protein phosphatase 1 regulatory subunit 12A)
- CEP76 (centrosomal protein 76)
- ODF2 (outer dense fiber of sperm tails 2)
- PCM1 (pericentriolar material 1)
- NEK2 (NIMA related kinase 2)
- CEP57 (centrosomal protein 57)
- CPAP (centrosome assembly and centriole elongation protein)
- CDK5RAP2 (CDK5 regulatory subunit associated protein 2)
